Organism: Mus musculus
Source: miEAA, miRWalk GO mature

microRNAs (6):
mmu-miR-124-3p, mmu-miR-9-5p, mmu-miR-758-3p, mmu-miR-483-3p, mmu-miR-26a-5p, mmu-miR-7b-5p

microRNA set: GO0042254 ribosome biogenesis
